Organism: Homo sapiens
Source: Orphanet rare diseases and associated genes

Associated genes (1):
- SCN11A (sodium voltage-gated channel alpha subunit 11): disease-causing germline mutation(s) (gain of function), PMID:24036948

Disease: Hereditary sensory and autonomic neuropathy type 7
A rare, genetic, periphery neuropathy characterized by a congenital insensitivity to pain, muscular hypotonia and gastrointestinal disturbances. Patients present with delayed motor milestones achievement, self-mutilations, skin ulcers, poor wound healing, painless fractures, hyperhidrosis, abdominal discomfort, diarrhea and/or constipation. Cognitive development is normal.
Identifier: ORPHA:391397
Parent terms: is a Autosomal dominant hereditary sensory and autonomic neuropathy
